Organism: Caenorhabditis elegans
Source: WormBase anatomy annotations

Genes expressed here (6):
- rig-5 (Ig-like domain-containing protein): WBPaper00033047
- inx-11 (Innexin;Innexin-11): WBPaper00034741 | enriched, WBPaper00061340
- nlr-1 (Neurexin like receptor 1): WBPaper00037763
- phat-5 (ShKT domain-containing protein): WBPaper00032277; WBPaper00041256 | enriched, WBPaper00061340
- sptf-3 (Specificity protein transcription factor 3): WBPaper00043906
- lys-8 (LYSozyme): WBPaper00005281 | enriched, WBPaper00061340

Genes expressed here: WBPaper00034741 (4):
inx-18, inx-7, inx-9, unc-7

Genes expressed here: WBPaper00041256 | enriched, WBPaper00061340 (6):
B0280.7 nas-12 phat-1 phat-2 phat-6 wrt-3

Genes expressed here: WBPaper00041256 (7):
- phat-3 (ShKT domain-containing protein)
- phat-4 (ShKT domain-containing protein)
- Y76B12C.3 (Selenoprotein F;Selenoprotein F/M domain-containing protein)
- T05B4.13 (ShKT domain-containing protein)
- scl-3 (SCP domain-containing protein)
- F15D4.5 (CCHC-type domain-containing protein)
- srlf-30 (SXP/RAL-2 family protein Ani s 5-like cation-binding domain-containing protein)

Genes expressed here: enriched, WBPaper00061340 (469):
aat-1, abts-1, abu-11, acl-3, aman-3, apl-1, arrd-4, atgp-1, B0361.3, B0507.1, bam-2, best-19, bre-1, bre-2, C04A11.1, C05B5.1, C05D10.4, C05G5.1, C06B8.7, C08G9.2, C13F10.6, C14B1.2, C14B9.2, C14H10.3, C16D9.5,
C18E9.9, C25F9.11, C31G12.4, C31H5.6, C34B4.3, C34D4.4, C35B1.5, C36B1.6, C37C3.12, C38H2.2, C41G7.15, C43F9.5, C46H11.2, C47B2.2, C47E12.2, C47E12.3, C49G7.10, C50B8.4, C50F2.7, C53A5.11, C53D6.8, cal-8, ceh-28, ceh-53, chat-1,
chts-1, clec-187, clik-2, cnep-1, cogc-3, cogc-4, cogc-6, cpi-2, cpn-4, crh-2, crld-1, crt-1, ctg-2, cutl-11, cutl-13, cyld-1, D1044.7, D2005.6, daf-37, daf-5, dct-1, dct-6, decr-1.2, del-7, dex-1,
dnj-27, dod-24, dod-6, dpy-31, drd-5, drl-1, egg-3, egl-1, elf-1, enpl-1, ergi-1, ergi-3, ero-1, erp-44.1, erp-44.2, exc-6, exc-7, F01F1.15, F02E8.4, F07C3.3, F07C4.11, F08A8.5, F08B12.4, F08D12.2, F08D12.3,
F09F9.1, F09F9.3, F11A10.6, F12F6.1, F13C5.5, F13E9.11, F13H10.6, F13H8.3, F14B4.1, F14D7.12, F14D7.8, F16B3.2, F17A9.4, F23B12.1, F23H11.7, F26A10.2, F26E4.7, F26F12.4, F26F2.8, F28F5.4, F28F5.6, F28H7.3, F31D4.8, F31E3.12, F35A5.2,
F35E8.2, F38B6.2, F38B6.3, F41G3.10, F41G3.21, F47B8.1, F47B8.2, F49E8.6, F52B11.2, F52E4.5, F52G3.5, F53B3.3, F54D1.6, F54E2.2, F54F11.1, F55B12.2, F55D12.5, F56C9.8, F56D2.3, F57B1.6, F58D5.3, F58H1.3, F59A3.13, F59A7.2, F59B10.3,
fbxa-59, fbxa-99, fbxb-81, fbxl-2, fig-1, fip-2, fkb-1, fkh-7, frm-2, frpr-19, fut-1, fut-6, gadr-3, ger-1, gldi-2, gldi-7, gly-10, gly-11, gly-13, gly-2, gly-3, gly-5, gly-7, gmeb-2, grl-11,
gsp-4, gst-26, gst-39, gst-5, gtnt-24, H14N18.4, H27A22.1, ham-1, hgap-2, hil-7, hlh-6, hpo-27, hsp-16.2, hsp-16.41, hsp-3, hsp-4, htrl-1, hum-2, hyl-1, idpb-5, ile-1, imp-2, ina-1, ire-1, itm-2,
K01C8.2, K02E10.6, K04A8.1, K04A8.2, K07A1.17, K08C7.1, K09C8.9, K09H11.6, K10C3.5, K10H10.12, kcnl-3, kin-32, kin-36, klp-11, kynu-1, latd-1, lec-6, let-522, lgc-27, lgc-53, lhfp-4, lido-17, lin-46, lmd-5, lon-2,
lron-1, lron-2, lron-9, M01A8.1, M01H9.2, M04G7.1, M05D6.9, M110.9, M163.8, M195.2, M6.11, mans-2, mdt-15, mel-11, mig-23, mig-39, mob-3, mpst-3, msrp-7, mtig-1, mtpn-1, myo-1, nac-2, ncx-3, nep-12,
nep-21, nhr-123, nhr-130, nhr-133, nhr-136, nhr-139, nhr-140, nhr-161, nhr-162, nhr-163, nhr-173, nhr-183, nhr-184, nhr-194, nhr-195, nhr-199, nhr-49, nhr-50, nhr-60, nhr-66, nhr-76, nlp-36, nmgp-1, npr-1, npr-28,
npr-41, npr-8, nrfl-1, nssp-25, nssp-90, nstp-10, nstp-4, nstp-5, oac-48, oac-49, ostb-1, ostd-1, otpl-3, pdi-1, pdi-3, pdi-6, peb-1, pgam-5, pgp-11, pha-4, pho-4, phy-4, pkg-2, plpr-1, plx-2,
pqn-13, pqn-25, pqn-71, pqn-73, pqn-8, pqn-88, pros-1, prp-6, pst-2, ptl-1, ptrg-1, ptrn-1, pugs-10, R01E6.2, R05D7.7, R05G6.3, R05G6.9, R07B7.6, R07B7.8, R07B7.9, R07E3.7, R09E10.5, R09H10.7, R10E4.9, R12A1.3,
R12E2.8, rabr-1, rabr-2, rcs-1, rha-1, rhi-1, ribo-1, rig-3, rml-1, rsef-1, sams-4, samt-1, scd-1, scl-14, sdz-16, sel-9, sem-2, shc-2, skat-1, smex-1, smex-2, snf-1, snf-7, spe-54, spig-12,
spp-7, srb-16, src-2, srf-3, srh-303, srj-21, srj-4, srlf-4, srr-4, srr-6, srx-6, srx-86, str-224, str-47, sup-37, sym-2, syx-2, T02E9.5, T03F1.12, T05A10.6, T05B4.8, T05B4.9, T06A4.1, T06C12.14, T11F8.12,
T11G6.4, T12G3.4, T15H9.5, T16G1.9, T19H12.6, T20G5.8, T22C1.11, T22C1.12, T23B3.2, T24F1.7, T25D10.4, T25D3.3, T26E4.2, T26E4.3, T27E4.1, T27E4.5, T27F7.12, tag-120, tag-123, tag-335, tag-96, tars-1, tat-2, tba-2, tbc-19,
tbc-6, trpp-12, tsn-1, tsp-13, tsp-16, tsp-3, ttm-5, twk-43, unc-116, unc-5, viln-1, W01C9.1, W02D9.2, W05B10.4, W06F12.2, W06F12.3, W06H8.2, W09C3.3, W10C4.1, Y105C5B.19, Y106G6E.8, Y110A7A.9, Y18H1A.8, Y37D8A.16, Y37F4.8,
Y38A10A.11, Y38C1AA.1, Y40H7A.3, Y40H7A.4, Y41D4A.4, Y43E12A.2, Y43F8B.19, Y45F3A.8, Y47G6A.18, Y48G9A.11, Y51H7C.10, Y55F3AM.11, Y55F3BR.2, Y57G11A.5, Y57G11B.2, Y61A9LA.7, Y62F5A.9, Y65B4A.2, Y66D12A.24, Y69H2.3, Y71F9AL.8, Y73F8A.20, Y73F8A.35, Y97E10AR.1, Y9D1A.1,
ZC15.10, zeel-1, zipt-7.2, zipt-9, ZK1010.8, ZK1053.3, ZK1055.2, ZK1055.4, ZK218.11, ZK218.3, ZK218.5, ZK512.1, ZK652.8, ZK686.3, ZK836.3, ZK858.6, ZK863.8, ZK899.2, ztf-11

Structure: g1AL
Pharyngeal gland cell.
Identifier: WBbt:0004532
Parent terms: is a g1
